poly(A)+ mRNA export from nucleus (GO:0016973)
Mus musculus, miEAA, GO Annotations indirect mature

microRNAs (87):
mmu-let-7b-5p, mmu-miR-103-3p, mmu-miR-107-3p, mmu-miR-10a-5p, mmu-miR-10b-5p, mmu-miR-125b-5p, mmu-miR-129-1-3p, mmu-miR-129-2-3p, mmu-miR-135a-5p, mmu-miR-135b-5p, mmu-miR-149-5p, mmu-miR-154-5p, mmu-miR-15a-5p, mmu-miR-15b-5p, mmu-miR-16-5p, mmu-miR-1894-5p, mmu-miR-1896, mmu-miR-1906, mmu-miR-1907, mmu-miR-1954, mmu-miR-195a-5p, mmu-miR-1b-5p, mmu-miR-290a-5p, mmu-miR-292a-5p, mmu-miR-297b-3p,
mmu-miR-3064-5p, mmu-miR-3068-5p, mmu-miR-3085-3p, mmu-miR-3087-3p, mmu-miR-3089-5p, mmu-miR-3097-3p, mmu-miR-3105-3p, mmu-miR-322-5p, mmu-miR-329-3p, mmu-miR-335-3p, mmu-miR-335-5p, mmu-miR-339-5p, mmu-miR-344-3p, mmu-miR-344c-3p, mmu-miR-3470b, mmu-miR-3471, mmu-miR-3473c, mmu-miR-3473d, mmu-miR-362-3p, mmu-miR-363-5p, mmu-miR-432, mmu-miR-451a, mmu-miR-466a-3p, mmu-miR-466b-3p, mmu-miR-466c-3p,
mmu-miR-466d-3p, mmu-miR-466e-3p, mmu-miR-466f-3p, mmu-miR-466g, mmu-miR-466i-3p, mmu-miR-466m-3p, mmu-miR-466o-3p, mmu-miR-466p-3p, mmu-miR-466q, mmu-miR-467b-5p, mmu-miR-467e-5p, mmu-miR-467f, mmu-miR-467g, mmu-miR-467h, mmu-miR-470-5p, mmu-miR-497a-5p, mmu-miR-501-5p, mmu-miR-505-5p, mmu-miR-5110, mmu-miR-568, mmu-miR-590-3p, mmu-miR-668-3p, mmu-miR-669c-3p, mmu-miR-669h-3p, mmu-miR-669k-3p,
mmu-miR-674-5p, mmu-miR-677-5p, mmu-miR-687, mmu-miR-692, mmu-miR-709, mmu-miR-717, mmu-miR-742-3p, mmu-miR-743a-3p, mmu-miR-743b-3p, mmu-miR-762, mmu-miR-7a-5p, mmu-miR-7b-5p
